Organism: Homo sapiens
Source: miEAA, GO Annotations indirect mature

microRNAs (112):
- hsa-miR-2682-5p
- hsa-miR-127-3p
- hsa-miR-520h
- hsa-miR-548ay-5p
- hsa-miR-548y
- hsa-miR-559
- hsa-miR-326
- hsa-miR-4796-3p
- hsa-miR-8054
- hsa-miR-26b-5p
- hsa-miR-548i
- hsa-miR-3668
- hsa-miR-221-3p
- hsa-miR-6779-5p
- hsa-miR-100-5p
- hsa-miR-651-3p
- hsa-miR-545-5p
- hsa-miR-548w
- hsa-miR-548au-5p
- hsa-miR-766-3p
- hsa-miR-6780a-5p
- hsa-miR-193b-3p
- hsa-miR-548ar-5p
- hsa-miR-34b-5p
- hsa-miR-548ak
- hsa-miR-132-3p
- hsa-miR-548ae-5p
- hsa-miR-877-3p
- hsa-miR-615-3p
- hsa-miR-1273h-5p
- hsa-miR-7106-5p
- hsa-miR-6799-5p
- hsa-miR-548aq-5p
- hsa-miR-324-3p
- hsa-miR-1233-5p
- hsa-miR-548c-5p
- hsa-miR-520g-3p
- hsa-miR-548o-5p
- hsa-miR-4728-5p
- hsa-miR-548a-5p
- hsa-miR-548ad-5p
- hsa-miR-16-5p
- hsa-miR-548av-5p
- hsa-miR-449c-5p
- hsa-miR-520d-5p
- hsa-miR-124-3p
- hsa-miR-548am-5p
- hsa-miR-548as-5p
- hsa-miR-6778-5p
- hsa-miR-548d-5p
- hsa-miR-6785-5p
- hsa-miR-4269
- hsa-miR-548bb-5p
- hsa-miR-548ab
- hsa-miR-30b-3p
- hsa-miR-409-3p
- hsa-miR-5688
- hsa-miR-2909
- hsa-miR-671-5p
- hsa-miR-4692
- hsa-miR-218-5p
- hsa-miR-505-3p
- hsa-miR-6715b-5p
- hsa-miR-7-2-3p
- hsa-miR-3689c
- hsa-miR-4514
- hsa-miR-548b-5p
- hsa-miR-548ap-5p
- hsa-miR-222-3p
- hsa-miR-548j-5p
- hsa-miR-941
- hsa-miR-181b-5p
- hsa-miR-3689a-3p
- hsa-miR-7-5p
- hsa-miR-548k
- hsa-miR-561-3p
- hsa-miR-4446-3p
- hsa-miR-128-3p
- hsa-miR-548h-5p
- hsa-miR-149-3p
- hsa-miR-892c-5p
- hsa-miR-4721
- hsa-miR-5088-5p
- hsa-miR-6884-3p
- hsa-miR-149-5p
- hsa-miR-506-5p
- hsa-miR-708-5p
- hsa-miR-423-3p
- hsa-miR-6883-5p
- hsa-miR-186-5p
- hsa-miR-21-5p
- hsa-miR-1226-3p
- hsa-miR-661
- hsa-miR-7153-3p
- hsa-miR-484
- hsa-miR-524-5p
- hsa-miR-3120-3p
- hsa-miR-767-3p
- hsa-miR-3158-3p
- hsa-miR-181d-5p
- hsa-miR-495-3p
- hsa-miR-1296-5p
- hsa-miR-370-3p
- hsa-miR-545-3p
- hsa-miR-648
- hsa-miR-196a-3p
- hsa-miR-203a-3p
- hsa-miR-548l
- hsa-miR-7-1-3p
- hsa-miR-3689b-3p
- hsa-miR-4742-5p
- hsa-miR-4524b-3p

microRNA set: DNA ligation (GO:0006266)
